# positive regulation of meiotic cell cycle

Organism: Xenopus laevis
Source: Gene Ontology annotations
Aspect: biological process
Evidence codes: IMP mutant phenotype

Any process that activates or increases the frequency, rate or extent of progression through the meiotic cell cycle.

Genes annotated directly (2):
- spdyc.S (speedy/RINGO cell cycle regulator family member C S homeolog): acts upstream of or within, IMP PMID:10465793
- spdyc.L (speedy/RINGO cell cycle regulator family member C L homeolog): acts upstream of or within, IMP PMID:10465793

Identifier: GO:0051446
Synonyms: positive regulation of meiotic cell cycle progression; positive regulation of progression through meiotic cell cycle; up regulation of progression through meiotic cell cycle; up-regulation of progression through meiotic cell cycle; upregulation of progression through meiotic cell cycle
Parent terms: is a positive regulation of cell cycle; is a regulation of meiotic cell cycle; is a positive regulation of reproductive process
Regulates: positively regulates meiotic cell cycle
